CALU-3
Homo sapiens, Harmonizome dataset COSMIC Cell Line Gene Mutation Profiles

Set type: cell line
Association: gene-cell line associations by mutation of gene in cell line
Measurement: gene mutation by data aggregation

Genes (343):
ABCB11 ABCC10 ABCG5 ABHD4 ABI3BP ACOT8 ACSM1 ADAM2 ADAMTS14 ADAMTS18 ADGRB3 AFF2 AHDC1 AHNAK2 ANKRD18A ANKRD30A AP2A2 AQP7 ARHGAP17 ARHGEF15 ASTN1 ASTN2 ATP2C1 ATP8A2 ATRIP
AXL B3GNT6 BCORL1 BDP1 BMAL2 BRCA1 BRS3 BTD C5AR1 CABIN1 CACNA1C CACNA1E CACNA1G CACNA1H CACNA2D3 CADM1 CAPN14 CAPS2 CAVIN1 CBLB CCDC110 CCN3 CCT3 CD163L1 CDAN1
CDC5L CDH13 CDH23 CDK11B CDKN1A CDKN2A CECR2 CELSR1 CELSR2 CEP164 CES1 CHFR CHPF2 CKAP5 CKM CLASP2 CLASRP CNBD1 CNGB3 CNOT3 COL24A1 COL5A1 COL7A1 COL8A1 COL9A1
CPLX3 CPNE2 CPZ CRB2 CREB3 CRMP1 CYB561A3 CYP11B1 DAG1 DCC DDX47 DELE1 DHX16 DLG5 DMXL2 DNAH11 DNAH14 DNASE2 DNMT3A DNTT DOCK4 DOCK8 DPEP1 DSEL DSG1
DST DUSP18 ECT2 ELAPOR1 EMC1 ENDOD1 EPAS1 EPHA5 ERCC2 ERG ERN2 ESR2 FAM169BP FAM182A FAM43A FAM81B FAT4 FBXO34 FLJ34521 FUZ GCDH GCN1 GDNF GIMAP6 GK2
GOLGA8IP GPRC5C GRM4 GRM7 GRN GTF2A2 HAL HCAR3 HIP1 HNRNPH1 HNRNPK HNRNPU IFT52 IGSF3 IL12A INTS10 IQGAP3 ITPR2 KAT6A KATNIP KHSRP KIAA1217 KIAA1671 KIF13A KIF1B
KIF26A KLC1 KLHL24 KPNA4 KRTAP1-3 KRTAP4-6 LAMB3 LGR4 LILRA4 LILRA5 LILRB3 LIPI LNX2 LRRC10 LRRC32 LRRC46 LRRC58 LRRC8E LRRN2 LYPLA1 LZTS1 MAST2 MAST4 MBOAT1 MCAT
MECP2 MEX3B MMP10 MMP8 MRPS25 MT4 MUC12 MUC16 MYH11 MYH3 MYO9A NCAPD2 NCAPD3 NCOA2 NDUFA12 NEXMIF NIN NKAIN1 NLRP5 NOTCH1 NR2C1 NRXN3 OR13D1 OR2AP1 OR4C3
OR4K5 OR52N2 OR5B2 OTUD4 OXSR1 PAK5 PAPOLB PAPPA PAX6 PCDH8 PCDHB13 PCDHGA10 PCID2 PDZD9 PDZRN3 PELP1 PGC PGLYRP2 PHACTR3 PHYHIPL PIKFYVE PLCD3 PML PNPT1 POLA1
POLR1A POLR1C POLR3A POLRMT POM121 PRB2 PRPF6 PRR22 PRRC2A PRTG PTCD1 PTGS1 PTPRT PXDNL RAB11FIP1 RAB21 RAB40B RAB5A RAD9B RASA2 RB1CC1 RBM19 RBM4B RELCH RFX7
RHCE RNF180 RNF213 RNF32 RPRM RPTOR RTKN2 RTL1 RTN2 SAMD12 SAMD3 SCAF8 SDK1 SENP7 SERINC2 SERINC3 SEZ6L SGPP1 SH3KBP1 SHMT1 SIAE SIL1 SLC45A4 SLCO1B3 SLITRK3
SLITRK5 SMARCAL1 SMARCD3 SMC4 SMG5 SMG7 SNAPC4 SND1 SNRNP48 SOX9 SPEG ST8SIA5 STRC STRIP2 SUPT20H SUPT6H SYNDIG1L SYPL1 TAPBPL TARS2 TDRD6 TLE1 TMEM132A TMEM183A TNFAIP8
TNK2 TNR TNS3 TNXB TP53 TRIM13 TRIM24 TRIM64C TSG101 TTC13 TTC29 TTN UBFD1 UBR5 UBXN1 UBXN6 UPF1 VPS41 VRK1 WDFY4 WDR45B XAF1 XIRP2 XRCC5 ZBP1
ZC2HC1C ZCWPW1 ZDHHC15 ZFHX3 ZFHX4 ZFP42 ZG16 ZNF335 ZNF347 ZNF350 ZNF385A ZNF605 ZNF678 ZNF683 ZNF766 ZNF836 ZNF98 ZSWIM8
